Genetic epilepsy with febrile seizure plus
Homo sapiens, Orphanet rare diseases and associated genes

A rare familial epilepsy syndrome characterized by febrile, focal and generalized seizures, with a spectrum of phenotypes largely variable among different family members.

Identifier: ORPHA:36387
Parent terms: is a Neurological channelopathy of the central nervous system due to a genetic sodium channel defect; is a Neurological channelopathy of the central nervous system due to a genetic GABA receptor defect; is a Childhood-onset epilepsy syndrome; is a Neonatal/infantile-onset epilepsy syndrome; is a Familial partial epilepsy; is a Rare syndromic intellectual disability without multiple congenital anomalies/dysmorphic syndrome

Associated genes (13):
- SCN9A (sodium voltage-gated channel alpha subunit 9): candidate gene tested, (not yet assessed)
- SLC32A1 (solute carrier family 32 member 1): disease-causing germline mutation(s), PMID:34038384
- SCN1B (sodium voltage-gated channel beta subunit 1): disease-causing germline mutation(s)
- SCN2A (sodium voltage-gated channel alpha subunit 2): candidate gene tested, (not yet assessed)
- CPA6 (carboxypeptidase A6): disease-causing germline mutation(s) (loss of function), PMID:21922598
- GABRD (gamma-aminobutyric acid type A receptor subunit delta): candidate gene tested, (not yet assessed)
- SCN1A (sodium voltage-gated channel alpha subunit 1): disease-causing germline mutation(s), PMID:20301494
- STX1B (syntaxin 1B): disease-causing germline mutation(s), PMID:25362483
- ADGRV1 (adhesion G protein-coupled receptor V1): candidate gene tested, (not yet assessed) PMID:12402266
- PRRT2 (proline rich transmembrane protein 2): disease-causing germline mutation(s), PMID:25522171
- GABRG2 (gamma-aminobutyric acid type A receptor subunit gamma2): disease-causing germline mutation(s)
- HCN1 (hyperpolarization activated cyclic nucleotide gated potassium channel 1): disease-causing germline mutation(s), PMID:30351409
- FGF13 (fibroblast growth factor 13): disease-causing germline mutation(s), PMID:33245860 PMID:26063919
